# developmental and epileptic encephalopathy 16

Organism: Drosophila melanogaster
Source: Alliance of Genome Resources disease annotations
Evidence codes: IEA electronic annotation

A developmental and epileptic encephalopathy characterized by seizure onset in the first weeks or months of life, delayed or regression of psychomotor development, and hypotonia that has material basis in homozygous or compound heterozygous mutation in the TBC1D24 gene on chromosome 16p13.

Associated genes (1):
- sky (skywalker): implicated via orthology, IEA based on TBC1D24 (Hsa), Tbc1d24 (Mmu)

Identifier: DOID:0080449
Synonyms: DEE16; early infantile epileptic encephalopathy 16; EIEE16
Parent terms: is a early infantile epileptic encephalopathy; is a autosomal recessive disease; is a developmental and epileptic encephalopathy
